Organism: Homo sapiens
Source: ChEA3 tissue library, adipose
Content: genes co-expressed with the factor in samples of this tissue

Co-expressed genes (300):
NSMCE1, PSME1, SNRPD2, PKIG, ZMAT2, ZBTB49, RIBC1, AURKC, SHLD1, USP39, NHEJ1, LRRC23, HTRA2, ZCWPW1, TMEM219, UROD, SPAG7, TOP1MT, RPS16, TSKS, NCAPH2, RFXANK, WDR83, MTMR14, TRAIP,
PMF1-BGLAP, ZSWIM5, SLC35D2, ELL3, GMDS, PRRG2, RHOC, IFT46, C8G, CCDC159, LAMTOR2, LYLDT1, KHK, TMEM59, PES1, ARPC4-TTLL3, SAAL1, CATSPER3, CHURC1-FNTB, EPX, KRABD1, KIF17, DHX40P1, LIPT2, CCNB1IP1,
NYAP1, DLGAP3, LENG1, NAE1, RP11-1365D11.1, LETMD1, MAGOH, RPL28, MAEL, MAT2B, AC002985.3, RBM11, NSMCE2, RAD23A, AIRE, CACNA2D2, ALKBH3, GABRD, RNF183, ASB9, MPO, AC074141.1, GFRA3, S100A6, SPEM1,
FCN3, RP5-874C20.8, TCFL5, OVGP1, CCDC163, CEACAM5, RP3-369A17.6, ZNF576, WFDC9, RP11-169K16.8, C6orf118, TCN1, TBATA, ZNF34, PARD6A, VWA2, CTD-2026G22.1, PIH1D1, HAUS8, MROH2B, ART5, TRPC3, NT5C3AP1, PRMT1, PYDC1,
KRT17P5, PCGF1, ZNF622, GAL3ST1, TMEM39B, CANX, RP11-343C2.11, ABLIM2, ZNF222, AC002310.11, APOBEC3H, ZHX1-C8orf76, RASAL1, DYRK4, PIWIL4, EIF2B4, SSRP1, DCTN2, YWHABP2, HSF2BP, SAE1, THYN1, APOC3, ZIM2, INTS9,
CCNP, SDCBP, TEX264, CFAP65, NT5M, NUBP1, ZNF223, CDK20, ZNF833P, SPMIP6, CPSF4L, SGF29, STRA13, NLRP6, VASP, NAALADL1, KAT5, SAXO4, RP11-793H13.10, ZNF18, PARN, ZNF530, PRUNE1, DHRS13, C11orf52,
CFAP57, SNX17, DALRD3, BUD31, QARS, PEX11G, INTS14, KRT77, BST2, EBF4, AC068533.7, COX7A2, GTF3C6, AQP7P3, EIF3L, PRPF6, CMTR1, PCSK4, RHOA, ALDH3A1, PSMC3IP, DPH7, YBX3, CATSPER2P1, FDXACB1,
EIF1, DDX23, NTHL1, SF3B2, TESC, LRRC56, STX18, WASHC3, TRAPPC2L, TUT1, MTCP1, EXOSC5, RBAK-RBAKDN, PTPN5, ZNF823, VIL1, SWSAP1, CFAP61, GYPA, PQBP1, SLC8A3, SLC25A17, HROB, DCPS, LOC102724594,
ZNF30, TNNT3, SH2D2A, CRACDL, FUZ, PSORS1C1, KEAP1, STX4, TRAF3IP2, FSAF1, ZNF502, PLEKHA4, C1orf54, ZFP69, DNTTIP1, CCDC62, CXCL13, TTLL10, DDRGK1, PPIB, UQCRC1, DDX47, TMIGD3, PRCC, SH2D4B,
SPA17, AIMP1, INMT-MINDY4, MRPS22, CTNNBL1, SAMM50, PRPF4, CIRBP, PMM1, NARF, SMIM5, PHOSPHO2, TLE6, PPM1M, PDRG1, PCGF2, VPS16, ETV7, THOC6, TRIM7, DDX24, TDRD1, DRC4, EIF2D, TATDN3,
MPP2, ADAMDEC1, CUTC, AGFG2, SELENOS, CHCHD6, NSL1, PPP1R36, RAP1A, TOR2A, LIN9, SLC6A2, PRIMPOL, TFPT, CD1D, ZNF74, SLC25A3, PDCD7, HDDC2, AC008074.1, FAM50A, IMP4, STOML2, TOE1, CAMLG,
TRIT1, PYCR2, ING4, HYLS1, ZNF346, LRRC27, EIF2B3, MTCL3, CCDC61, QNG1, TDRKH, PHF7, MST1R, ABCB7, ASL, ATRIP, ADGRF2P, RSPO2, KLC4, MIR1199, CNTROB, NAT9, SUGP1, SMYD5, VRK1

Transcription factor: CREB3L4 (cAMP responsive element binding protein 3 like 4)
